# abnormal platelet dense granule physiology

Organism: Mus musculus (genes given as human orthologs)
Source: Harmonizome dataset MPO Gene-Phenotype Associations
Set type: phenotype
Association: gene-phenotype associations from phenotyping studies of knockout mice
Measurement: association by various assays depending on phenotype

any functional anomaly of the specialized secretory organelles located in the small, irregularly shaped anuclear cells derived from fragmentation of precursor megakaryocytes that contain adenine nucleotides (ADP and ATP), ionized calcium, histamine, serotonin, and epinephrine (Mammalian Phenotype Ontology, MP_0009446)

Genes (11):
AP3B1, BLOC1S4, BLOC1S5, CAPN1, GAS6, ITGB3, PDLIM1, PRKCQ, RAB27A, RAB27B, RANBP10

Link: http://www.informatics.jax.org/searches/Phat.cgi?id=MP:0009446
